# negative regulation of cell-matrix adhesion

Organism: Homo sapiens
Source: Harmonizome dataset GO Biological Process Annotations 2023
Set type: biological process
Association: gene-biological process associations from curated gene annotations
Measurement: association by literature curation

Any process that stops, prevents, or reduces the rate or extent of cell adhesion to the extracellular matrix. (Gene Ontology, GO_0001953)

Genes (32):
ACER2, ACVRL1, ADAM15, AJAP1, APOD, ARHGAP6, BCAS3, CASK, CDKN2A, CLASP2, CORO1C, DMTN, DUSP22, DYNLL1, FAM107A, HOXA7, ITGB1BP1, JAG1, MAP4K4, MMP12, MYOC, NEXMIF, NF2, PHLDB2, PLET1,
PTEN, RASA1, RCC2, SEMA3E, SERPINE1, SRC, THBS1

Link: http://amigo.geneontology.org/amigo/term/GO_0001953
